Organism: Homo sapiens
Source: Alliance of Genome Resources disease annotations
Evidence codes: IAGP association of genotype and phenotype

Associated genes (1):
- PLEKHG5 (pleckstrin homology and RhoGEF domain containing G5): implicated, IAGP

Disease: Charcot-Marie-Tooth disease recessive intermediate C
A Charcot-Marie-Tooth disease intermediate type that has material basis in homozygous or compound heterozygous mutation in the PLEKHG5 gene on chromosome 1p36.
Identifier: DOID:0110198
Synonyms: autosomal recessive intermediate Charcot-Marie-Tooth disease type C; CHARCOT-MARIE-TOOTH NEUROPATHY, RECESSIVE INTERMEDIATE C; CMTRIC; RI-CMTC; RI-CMT type C
Parent terms: is a Charcot-Marie-Tooth disease intermediate type; is a autosomal recessive disease
